Vasodilator
Homo sapiens, Human Protein Atlas

Genes (3):
- KNG1 (kininogen 1)
- NPPA (natriuretic peptide A)
- NPPB (natriuretic peptide B)
